Pseudomonas sp. YL: curated Gene Ontology annotations
Source: UniProt-GOA
Evidence codes: EXP inferred from experiment

(S)-2-haloacid dehalogenase activity (molecular function, GO:0018784)
- Q53464 ((S)-2-haloacid dehalogenase): enables, EXP PMID:7490277; enables, EXP PMID:9614112
